# Dermal fibroblast, Skeletal muscle

Organism: Homo sapiens
Source: CellMarker 2.0
Tissue: Skeletal muscle
Condition: normal

Marker genes (1):
- TWIST2 (twist family bHLH transcription factor 2): experiment (PMID 32396864)

Papers: A Human Skeletal Muscle Atlas Identifies the Trajectories of Stem and Progenitor Cells across Development and from Human Pluripotent Stem Cells. Cell stem cell 2020 (PMID 32396864)
